Phenotype: invasive growth: decreased
Species: Nakaseomyces glabratus CBS 138
Database: Candida Genome Database phenotype annotations
Description: Penetration of cells into a solid substrate during filamentous growth.

Genes whose perturbation gives this phenotype (2):
- TPO1_1: null, haploid, classical genetics PMID:27780306
- TPO1_2 (MFS transporter): null, haploid, classical genetics PMID:27780306
